# baf-type complex

Organism: Homo sapiens
Source: Harmonizome dataset COMPARTMENTS Curated Protein Localization Evidence Scores
Set type: cellular component
Association: protein-cellular component associations by integrating evidence from manual literature curation
Measurement: association by literature curation

A SWI/SNF-type complex that contains a subunit from the BAF (Brahma-Associated Factor) family. (Gene Ontology, GO_0090544)

Genes (18):
SMARCC2 PHF10 ACTL6B ACTL6A SMARCA4 SMARCA2 DPF1 DPF3 SMARCD1 SMARCD3 SMARCB1 SMARCE1 SMARCC1 ARID1A SMARCD2 ARID1B RB1 NCR1
